Minor Salivary Gland Female 50-59
Homo sapiens, Enrichr library GTEx Tissues V8 2023

Set type: genes expressed above or below average in a tissue or tissue sample
Resource: https://gtexportal.org/home/

Up-regulated or higher (100):
MUC19, ASCL3, SPINK6, BPIFB2, ANKRD36C, FAM177B, LTF, PANX3, TFCP2L1, NKX2-6, GLYATL2, FUT2, ZNF552, KCNN4, KRT7, FBN3, SLITRK6, C6orf58, GPRC6A, ENPP3, SLC6A14, MMP7, SLC4A11, CEACAM6, FOLR1,
NXPE2, CRACR2B, CRISP3, GALNT4, LRRC26, MSGN1, GALNT3, AZGP1, CHST9, FAM3D, SH3BP4, GOLM1, CRACR2A, ENTPD3, MUC7, LHX8, PROM1, CLDN17, CLDN8, TMED3, PRR4, TOX3, ALDH1A3, AMTN, TRPV4,
MUC16, NAALADL2, GALNT6, PLPP2, ZG16B, MUC5B, STATH, GALNT7, DEFB1, CBR3, TCN1, TMEM63A, FDCSP, CCL28, SCGB2A1, CLDN24, ODAM, SOX9, SCNN1A, AQP5, GALE, IRX1, RUNX1, PLEKHS1, CCDC160,
CHPT1, IGFL1, PIP, PIGR, SPDEF, LYZ, CREB3L1, MLPH, GALNT5, OTX1, PAX3, ALX1, WFDC2, APCDD1L, ELF5, LRRC31, EHF, AGFG2, KRT19, ATP6V1B1, LPO, RAD51B, SLPI, IRX2, VGLL1
